# TPM4

Organism: Homo sapiens
Source: Harmonizome dataset NURSA Protein-Protein Interactions
Set type: interacting protein
Association: protein-protein associations by co-occurrence of proteins in complexes recovered using IP-MS
Measurement: protein complex by immuno-precipitation followed by mass spectrometry

tropomyosin 4. This gene encodes a member of the tropomyosin family of actin-binding proteins involved in the contractile system of striated and smooth muscles and the cytoskeleton of non-muscle cells. Tropomyosins are dimers of coiled-coil proteins that polymerize end-to-end along the major groove in most actin filaments. They provide stability to the filaments and regulate access of other actin-binding proteins. In muscle cells, they regulate muscle contraction by controlling the binding of myosin heads to the actin filament. Multiple transcript variants encoding different isoforms have been found for this gene. [provided by RefSeq, Nov 2009] (NCBI Entrez Gene Database, 7171)

Genes (3):
- TPM2 (tropomyosin 2)
- MYH14 (myosin heavy chain 14)
- LMO7 (LIM domain 7)

Link: http://www.ncbi.nlm.nih.gov/gene/7171
